# ganglioside galactosyltransferase activity

Organism: Mus musculus
Source: Gene Ontology annotations
Aspect: molecular function
Evidence codes: EXP inferred from experiment; IEA electronic annotation; ISO sequence orthology

Catalysis of the reaction: UDP-galactose + N-acetyl-D-galactosaminyl-(N-acetylneuraminyl)-D-galactosyl-1,4-beta-D-glucosyl-N-acylsphingosine = UDP + D-galactosyl-1,3-beta-N-acetyl-D-galactosaminyl-(N-acetylneuraminyl)-D-galactosyl-D-glucosyl-N-acylsphingosine.

Genes annotated directly (1):
- B3galt4 (UDP-Gal:betaGlcNAc beta 1,3-galactosyltransferase, polypeptide 4): enables, EXP PMID:10502288; IEA; ISO

Identifier: GO:0047915
Parent terms: is a UDP-galactosyltransferase activity
